# urotensin II receptor activity

Organism: Canis lupus familiaris
Source: Gene Ontology annotations
Aspect: molecular function
Evidence codes: IBA biological aspect of ancestor; IEA electronic annotation

Combining with urotensin II to initiate a change in cell activity.

Genes annotated directly (2):
- GPR84 (G protein-coupled receptor 84): enables, IBA; IEA
- UTS2R (urotensin 2 receptor): enables, IEA; IBA

Identifier: GO:0001604
Parent terms: is a G protein-coupled peptide receptor activity
